Cell type: Osteocyte, Bone marrow
Species: Mus musculus
Database: CellMarker 2.0
Cell Ontology: CL:0000137
Papers: Single cell transcriptomics identifies a unique adipose lineage cell population that regulates bone marrow environment. eLife 2020 (PMID 32286228) | Control of osteocyte dendrite formation by Sp7 and its target gene osteocrin. Nature communications 2021 (PMID 34725346)
Tissue: Bone marrow
Condition: normal

Marker genes (12):
- Col1a1 (collagen, type I, alpha 1): experiment (PMID 32286228)
- Sp7 (Sp7 transcription factor 7): experiment (PMID 32286228)
- Phex (phosphate regulating endopeptidase homolog, X-linked): experiment (PMID 34725346)
- Bglap2 (bone gamma-carboxyglutamate protein 2): experiment (PMID 32286228)
- Dmp1 (dentin matrix protein 1): experiment (PMID 32286228)
- Fbln7 (fibulin 7): experiment (PMID 34725346)
- Ptprz1 (protein tyrosine phosphatase receptor type Z, polypeptide 1): experiment (PMID 34725346)
- Ank (progressive ankylosis): experiment (PMID 34725346)
- Ibsp (integrin binding sialoprotein): experiment (PMID 32286228)
- Sost (sclerostin): experiment (PMID 34725346)
- Irx5 (Iroquois homeobox 5): experiment (PMID 34725346)
- Runx2 (runt related transcription factor 2): experiment (PMID 32286228)
